# AV node cell action potential

Organism: Bos taurus
Source: Gene Ontology annotations
Aspect: biological process
Evidence codes: IEA electronic annotation

An action potential that occurs in an atrioventricular node cardiac muscle cell.

Genes annotated directly (3):
- SCN4B (sodium voltage-gated channel beta subunit 4): involved in, IEA
- SCN5A (sodium voltage-gated channel alpha subunit 5): involved in, IEA
- SCN10A (sodium voltage-gated channel alpha subunit 10): involved in, IEA

Further genes annotated to more specific terms (1):
TRPM4

Identifier: GO:0086016
Synonyms: atrioventricular node cardiac muscle cell action potential; AV node cardiac muscle cell action potential
Parent terms: is a cardiac muscle cell action potential; part of AV node cell to bundle of His cell signaling
Child terms with annotated genes: membrane depolarization during AV node cell action potential (2)
